Gene list: verbal
Species: Homo sapiens
Database: Harmonizome dataset GeneRIF Biological Term Annotations
Set type: biological term
Association: gene-biological term associations from literature-supported statements describing functions of genes
Measurement: association by literature curation

Genes (36):
- ERBB4 (erb-b2 receptor tyrosine kinase 4)
- HTR2A (5-hydroxytryptamine receptor 2A)
- APP (amyloid beta precursor protein)
- FTO (FTO alpha-ketoglutarate dependent dioxygenase)
- MMP9 (matrix metallopeptidase 9)
- BDNF (brain derived neurotrophic factor)
- DRD3 (dopamine receptor D3)
- FOXP2 (forkhead box P2)
- IL6R (interleukin 6 receptor)
- PCDH11X (protocadherin 11 X-linked)
- IL6 (interleukin 6)
- HTR1A (5-hydroxytryptamine receptor 1A)
- DRD2 (dopamine receptor D2)
- DISC1 (DISC1 scaffold protein)
- APOE (apolipoprotein E)
- LMX1A (LIM homeobox transcription factor 1 alpha)
- CALB2 (calbindin 2)
- AKT1 (AKT serine/threonine kinase 1)
- SLC6A4 (solute carrier family 6 member 4)
- SNCA (synuclein alpha)
- CACNA1C (calcium voltage-gated channel subunit alpha1 C)
- NTSR1 (neurotensin receptor 1)
- GRIN2A (glutamate ionotropic receptor NMDA type subunit 2A)
- DRD4 (dopamine receptor D4)
- OPRM1 (opioid receptor mu 1)
- COMT (catechol-O-methyltransferase)
- SLC6A3 (solute carrier family 6 member 3)
- NOS3 (nitric oxide synthase 3)
- ZNF804A (zinc finger protein 804A)
- MECP2 (methyl-CpG binding protein 2)
- CDH13 (cadherin 13)
- NPC1 (NPC intracellular cholesterol transporter 1)
- GHRL (ghrelin and obestatin prepropeptide)
- FOXP1 (forkhead box P1)
- TNF (tumor necrosis factor)
- MAPT (microtubule associated protein tau)
